Organism: Homo sapiens
Source: Enrichr library Rare Diseases GeneRIF Gene Lists
Set type: genes associated with a disease
Resource: https://www.ncbi.nlm.nih.gov/gene/about-generif

Genes (23):
SEC23A, KIF23, LPIN2, ALAS2, GATA1, GDF15, LPIN1, MVK, CDAN1, HAMP, ERFE, PKLR, KLF1, GATA2, ASF1A, COX4I2, CDIN1, CBX5, GANC, MTRR, MCFD2, SEC23B, LMAN1

Gene set: Congenital dyserythropoietic anemia
